hsa-miR-1178
Homo sapiens, Harmonizome dataset TargetScan Predicted Nonconserved microRNA Targets

microRNA 1178. microRNAs (miRNAs) are short (20-24 nt) non-coding RNAs that are involved in post-transcriptional regulation of gene expression in multicellular organisms by affecting both the stability and translation of mRNAs. miRNAs are transcribed by RNA polymerase II as part of capped and polyadenylated primary transcripts (pri-miRNAs) that can be either protein-coding or non-coding. The primary transcript is cleaved by the Drosha ribonuclease III enzyme to produce an approximately 70-nt stem-loop precursor miRNA (pre-miRNA), which is further cleaved by the cytoplasmic Dicer ribonuclease to generate the mature miRNA and antisense miRNA star (miRNA*) products. The mature miRNA is incorporated into a RNA-induced silencing complex (RISC), which recognizes target mRNAs through imperfect base pairing with the miRNA and most commonly results in translational inhibition or destabilization of the target mRNA. The RefSeq represents the predicted microRNA stem-loop. [provided by RefSeq, Sep 2009] (NCBI Entrez Gene Database, 100302274)

Link: http://www.targetscan.org/cgi-bin/targetscan/vert_70/targetscan.cgi?mirg=hsa-miR-1178
Set type: microRNA
Association: target gene-microRNA associations predicted using nonconserved miRNA seed sequences
Measurement: association by computational motif search

Genes (394):
POU3F2, PCDHB10, CENPS, ALDH5A1, STAG3L4, SLC30A7, MREG, PYCR2, KLRG1, CD302, ALDH1B1, WDR48, SERINC3, TGM2, ZSCAN18, ADAM9, SACK1A, VTCN1, LY75-CD302, GPAM, CEP126, HHIP, AADAC, EIF1B, MYO5B,
POTEA, GNAS, VKORC1L1, ATF6, PKP4, OSBPL11, SLC39A6, DLX4, CNGB3, DNAJC15, CMYA5, NALCN, HERPUD1, CXCL6, PPIL1, TP63, NSUN7, ABCA13, CFAP251, TMEM235, SUN1, MRAP2, GSAP, CCR8, GHSR,
ATG5, ARHGAP31, SPMIP5, FANCI, DAW1, ZNF285, MSL3, THUMPD1, CLIC6, FBXO28, TMEM101, MICU1, ZXDC, LMCD1, ZNF786, FXN, NCAPH, PRDX6, DCLRE1B, SYNJ1, PPP3CB, TMPRSS11E, PATZ1, COLEC10, NOD1,
ST7L, SOCS5, ZNF510, RAB21, POC1B, ADD3, RHCG, PIDD1, GLIPR2, TLR6, FPGT, NUTM2G, PIWIL1, NTSR2, TMEM182, HRNR, FNDC1, PRRG1, ZSWIM4, TRIB3, SLC13A3, API5, EVI5, AXIN2, CR1,
TNIP3, CASP3, ZNF780B, TIPARP, RBBP9, SLC10A2, EPPIN-WFDC6, KRTAP5-11, RSRC2, RPS29, KCNA6, MAPKAPK2, NODAL, SYNPO2, CHST14, RAD51AP1, FAM199X, CD33, MARVELD3, GSG1, CDH8, CCR2, PLS1, FIZ1, HEMK2,
ELAPOR2, ANKRD13A, ZZZ3, CALHM5, SELE, NSUN5, CCDC146, MBLAC2, ERG28, CNP, PKD1L2, NHLRC2, DPP3, MAP3K2, MRGPRF, UBL4A, GRIN2B, REST, SH2D4A, SSR3, ZIC3, PAK5, TECPR2, FOXN2, NEDD4L,
ITCH, ZNF701, OCLN, HMGA1, PELI1, PARN, EDNRA, CLEC4A, PGK1, CNTF, C2orf69, PRXL2A, ACSL6, LTN1, DGLUCY, DLG1, ZNF577, MEX3D, OTUD1, PCDH7, PARG, HECW1, GFRAL, RNF123, STARD13,
MAT2A, HARS2, OR7D2, CCNT2, HSDL2, SEC14L3, TEX44, MARK1, ADCY2, GABRA5, PARP9, ATP8A1, ASPHD1, ZNF558, RTL9, RASSF8, PTPRS, MAGEB1, CSNK1G1, CHRNB4, KCNK5, ZNF311, PCMTD2, PEX11A, TAFAZZIN,
CYP4F2, MASP1, ELOVL6, ZNF816-ZNF321P, FBXL3, TBC1D24, TMED3, MRPS16, SEPTIN11, HM13, FAM161B, ITPKB, ENC1, TXNDC16, TP53I11, TSPAN9, TNKS, DTNA, USP24, EGFR, AP5S1, C9orf78, CXCL17, CD164, ADH7,
PARVA, IQGAP2, ALG13, CREBRF, NUS1, RRP1B, PANK3, TRMT13, KRT20, ZNF782, C1orf216, SUPT7L, MACF1, SON, SNU13, ING5, PLAC1, MAP3K7CL, ZNF226, CCDC102B, STK26, MAP1LC3B2, TM6SF1, CLMP, MAP1LC3B,
LNPK, CYB5R5, ZBTB6, SHANK2, HS3ST4, MMP24, ZNF569, CFAP90, DOCK4, CYP4B1, METTL15, JPH1, GCC1, PPIP5K2, CYP1B1, GRIP2, ANP32A, UCN2, EFHC1, RSAD2, STXBP4, EP400, ATAT1, SMIM15, RPS6KB1,
RPIA, CLIC2, TMEM242, COQ7, EPS15, IFT70A, MDM4, FAM169BP, CAPZA2, NOTCH2NLA, XPO4, MUC13, STX2, CERT1, RIMS1, RAB31, CHST4, MANBAL, TANGO6, EMCN, PRMT3, SLC30A9, DCAF4L1, ZNF780A, ZNF445,
TSPAN4, GPR63, L3MBTL1, SREK1IP1, PNP, TMPRSS4, ARSK, CRIPTO, TBL1XR1, DDX17, CALD1, GCOM1, GCFC2, GRM4, PAF1, HDAC7, FADS3, GP1BA, TJP1, RBM22, JARID2, PMF1, DENND1A, GLRB, ELMO2,
COL10A1, ZNF467, TSHZ3, P2RX2, CEP57, SNRPE, IL6ST, ANTXR1, MYEF2, PADI1, MKX, ADAMTSL4, PXMP4, LAMC2, CUX2, KDM4C, TMT1A, ARL15, LRRTM4, ACSM1, CYP4F3, ABCA12, NRAS, IL25, ORC5,
OAS2, NR2F1, OPRPN, TRIM8, THSD1, TLE3, PTPRB, ATAD2B, ZNF778, TVP23B, SAMD12, CCR9, PSMB7, PRELID2, DAGLB, NINL, NEK3, STAT1, LRRC27, C3AR1, CDYL, PSMC6, FLVCR1, IL1B, DCPH1,
OSGIN2, RPTN, PRTG, SYT7, EPS8, IQCJ, KIF1B, ST7, TBC1D7, IDI1, BCL2L2, MOB3C, KCTD15, LSM11, PPP3R2, NUDT11, EPB41L4B, SLC24A4, STON1
